GO term: glutamine-tRNA ligase activity
Species: Caenorhabditis elegans
Database: Gene Ontology annotations
Description: Catalysis of the reaction: ATP + L-glutamine + tRNA(Gln) = AMP + diphosphate + L-glutaminyl-tRNA(Gln).
Identifier: GO:0004819
Synonyms: glutaminyl-tRNA synthetase activity
Parent terms: is a aminoacyl-tRNA ligase activity
Aspect: molecular function
Evidence codes: IBA biological aspect of ancestor; IEA electronic annotation; ISS sequence or structural similarity

Genes annotated directly (1):
- qars-1 (glutamine--tRNA ligase;putative glutamine--tRNA ligase): enables, IEA; ISS; IBA
